# prostate calculus

Organism: Rattus norvegicus
Source: Rat Genome Database disease ontology annotations
Evidence codes: ISO sequence orthology

Genes annotated directly (1):
- Ltf (lactotransferrin): ISO PMID:19202053

Identifier: DOID:13689
Synonyms: calculus of prostate; prostatic lithiasis; prostatic stone; stone of prostate
Parent terms: is a prostate disease; is a lower urinary tract calculus
